NONHSAG041914
Homo sapiens, miEAA, NPInter precursor

microRNAs (3):
- hsa-mir-216b
- hsa-mir-32
- hsa-mir-411
